Small Intestine - Terminal Ileum Female 60-69
Homo sapiens, Enrichr library GTEx Tissues V8 2023

Set type: genes expressed above or below average in a tissue or tissue sample
Resource: https://gtexportal.org/home/

Up-regulated or higher (100):
- NAALADL1 (N-acetylated alpha-linked acidic dipeptidase like 1)
- MALRD1 (MAM and LDL receptor class A domain containing 1)
- MYO1A (myosin IA)
- GUCA2A (guanylate cyclase activator 2A)
- UGT2A3 (UDP glucuronosyltransferase family 2 member A3)
- FABP2 (fatty acid binding protein 2)
- BTNL3 (butyrophilin like 3)
- VIL1 (villin 1)
- AOC1 (amine oxidase copper containing 1)
- TMEM150B (transmembrane protein 150B)
- DGAT1 (diacylglycerol O-acyltransferase 1)
- TMEM236 (transmembrane protein 236)
- DEFA5 (defensin alpha 5)
- TM4SF20 (transmembrane 4 L six family member 20)
- SLC28A2 (solute carrier family 28 member 2)
- ATOH1 (atonal bHLH transcription factor 1)
- DPEP1 (dipeptidase 1)
- SLC17A8 (solute carrier family 17 member 8)
- MOGAT3 (monoacylglycerol O-acyltransferase 3)
- SLC10A2 (solute carrier family 10 member 2)
- TUBAL3 (tubulin alpha like 3)
- OAT (ornithine aminotransferase)
- PLCB3 (phospholipase C beta 3)
- UGT1A5 (UDP glucuronosyltransferase family 1 member A5)
- SLC15A1 (solute carrier family 15 member 1)
- SLC39A4 (solute carrier family 39 member 4)
- RBP2 (retinol binding protein 2)
- SULT1A2 (sulfotransferase family 1A member 2)
- PRAP1 (proline rich acidic protein 1)
- SLC51B (SLC51 subunit beta)
- SLC7A9 (solute carrier family 7 member 9)
- XPNPEP2 (X-prolyl aminopeptidase 2)
- ACE (angiotensin I converting enzyme)
- BAIAP2L2 (BAR/IMD domain containing adaptor protein 2 like 2)
- HKDC1 (hexokinase domain containing 1)
- CAPN13 (calpain 13)
- SLC6A19 (solute carrier family 6 member 19)
- DEFA6 (defensin alpha 6)
- MUC17 (mucin 17, cell surface associated)
- MUC2 (mucin 2, oligomeric mucus/gel-forming)
- SULT1C3 (sulfotransferase family 1C member 3)
- ENPEP (glutamyl aminopeptidase)
- C11orf86 (chromosome 11 open reading frame 86)
- MUC3A (mucin 3A, cell surface associated)
- KCNJ13 (potassium inwardly rectifying channel subfamily J member 13)
- SLC52A1 (solute carrier family 52 member 1)
- NLRP6 (NLR family pyrin domain containing 6)
- ACSL5 (acyl-CoA synthetase long chain family member 5)
- ITLN2 (intelectin 2)
- MEP1B (meprin A subunit beta)
- ANPEP (alanyl aminopeptidase, membrane)
- CEACAM18 (CEA cell adhesion molecule 18)
- MEP1A (meprin A subunit alpha)
- SLC3A1 (solute carrier family 3 member 1)
- ACE2 (angiotensin converting enzyme 2)
- TAS2R38 (taste 2 receptor member 38)
- APOA4 (apolipoprotein A4)
- SPINK4 (serine peptidase inhibitor Kazal type 4)
- TM6SF2 (transmembrane 6 superfamily member 2)
- MIA2 (MIA SH3 domain ER export factor 2)
- GUCY2C (guanylate cyclase 2C)
- CHST5 (carbohydrate sulfotransferase 5)
- GBA3 (glucosylceramidase beta 3 (gene/pseudogene))
- SLC5A9 (solute carrier family 5 member 9)
- ADGRG7 (adhesion G protein-coupled receptor G7)
- REG4 (regenerating family member 4)
- FAM151A (family with sequence similarity 151 member A)
- MYRFL (myelin regulatory factor like)
- AMN (amnion associated transmembrane protein)
- HNF4G (hepatocyte nuclear factor 4 gamma)
- CES2 (carboxylesterase 2)
- SLC5A1 (solute carrier family 5 member 1)
- ANKS4B (ankyrin repeat and sterile alpha motif domain containing 4B)
- TMEM253 (transmembrane protein 253)
- ALPI (alkaline phosphatase, intestinal)
- FABP6 (fatty acid binding protein 6)
- TMIGD1 (transmembrane and immunoglobulin domain containing 1)
- FADS6 (fatty acid desaturase 6)
- CDHR2 (cadherin related family member 2)
- APOBEC1 (apolipoprotein B mRNA editing enzyme catalytic subunit 1)
- SLC13A1 (solute carrier family 13 member 1)
- CEACAM20 (CEA cell adhesion molecule 20)
- MS4A10 (membrane spanning 4-domains A10)
- MS4A8 (membrane spanning 4-domains A8)
- SMIM24 (small integral membrane protein 24)
- MYO7B (myosin VIIB)
- CPO (carboxypeptidase O)
- C17orf78 (chromosome 17 open reading frame 78)
- CLCA1 (chloride channel accessory 1)
- TBX10 (T-box transcription factor 10)
- CLDN15 (claudin 15)
- MISP (mitotic spindle positioning)
- MTTP (microsomal triglyceride transfer protein)
- ERICH4 (glutamate rich 4)
- TREH (trehalase)
- P2RY4 (pyrimidinergic receptor P2Y4)
- SI (sucrase-isomaltase)
- CDHR5 (cadherin related family member 5)
- SLC13A2 (solute carrier family 13 member 2)
- SLC23A1 (solute carrier family 23 member 1)
